# Hmgcll1

Organism: Mus musculus
Source: miEAA, miRTarBase mature

microRNAs (5):
- mmu-miR-19b-3p
- mmu-miR-30e-5p
- mmu-miR-541-5p
- mmu-miR-301b-3p
- mmu-miR-26a-5p
